microRNA set: DNMBP
Species: Homo sapiens
Database: miEAA, miRTarBase mature

microRNAs (16):
- hsa-let-7b-5p
- hsa-miR-1227-5p
- hsa-miR-124-3p
- hsa-miR-128-1-5p
- hsa-miR-128-2-5p
- hsa-miR-17-5p
- hsa-miR-23b-3p
- hsa-miR-26a-5p
- hsa-miR-26b-5p
- hsa-miR-3120-3p
- hsa-miR-335-5p
- hsa-miR-3675-5p
- hsa-miR-3678-5p
- hsa-miR-6762-5p
- hsa-miR-6845-5p
- hsa-miR-766-3p
